Organism: Danio rerio
Source: ZFIN single-gene phenotypes, by affected structure or process
Aspect: biological process

Genes whose perturbation gives this phenotype (1):
- mpx (myeloid-specific peroxidase): (disrupted) mpx<gl8/gl8> ZDB-PUB-120905-12

Phenotype: regulation of hydrogen peroxide metabolic process
Any process that modulates the frequency, rate or extent of the chemical reactions and pathways involving hydrogen peroxide.
Identifier: GO:0010310
Synonyms: regulation of hydrogen peroxide metabolism
Parent terms: is a regulation of reactive oxygen species metabolic process
Regulates: regulates hydrogen peroxide metabolic process
